Organism: Gallus gallus
Source: miEAA, GO Annotations indirect mature

microRNAs (2):
- gga-miR-199-5p
- gga-miR-23b-5p

microRNA set: microtubule organizing center (GO:0005815)
